Organism: Mus musculus
Source: Mouse Genome Informatics, Mammalian Phenotype annotations of single-gene genotypes

Genes whose perturbation gives this phenotype (2):
- Hey2 (hairy/enhancer-of-split related with YRPW motif 2): Hey2<tm1Gess>/Hey2<tm1Gess> PMID:15389319; Hey2<tm1Kkb>/Hey2<tm1Kkb> PMID:15297376; Hey2<tm1Mtc>/Hey2<tm1Mtc> PMID:16242143
- Cntrl (centriolin): Cntrl<b2b1468.1Clo>/Cntrl<b2b1468.1Clo>

Phenotype: tricuspid valve stenosis
abnormal narrowing or constriction of the tricuspid valve
Identifier: MP:0006124
Synonyms: right atrioventricular valve stenosis; right AV valve stenosis; tricuspid stenosis
Parent terms: is a abnormal tricuspid valve morphology; is a atrioventricular valve stenosis
